Organism: Mus musculus
Source: singleCellBase
Tissue: Kidney

Markers, PMID 30948627 (1):
Gzma

Markers, PMID 31689386 (1):
- Tyrobp (TYRO protein tyrosine kinase binding protein)

Markers, PMID 31754020 (1):
Nkg7

Markers, PMID 32970632 (2):
Gzma Klra4

Cell type: Natural killer (NK) cells, Kidney
Papers: Single-Cell RNA Sequencing Identifies Candidate Renal Resident Macrophage Gene Expression Signatures across Species | Single-Cell Profiling Reveals Sex, Lineage, and Regional Diversity in the Mouse Kidney | Murine single-cell RNA-seq reveals cell-identity- and tissue-specific trajectories of aging | Single cell transcriptomics of Mouse kidney transplants reveals a myeloid cell pathway for transplant rejection
